Organism: Homo sapiens
Source: Enrichr library Jensen DISEASES
Set type: genes associated with a disease
Resource: http://diseases.jensenlab.org/

Genes (25):
AFAP1, APC, AXIN1, AXIN2, BMPR1A, CCND1, CTNNB1, HBEGF, HNF4A, HRAS, KRAS, MLH1, MSH2, MSH6, MUTYH, MYC, PMS1, PMS2, POLD1, POLE, PTCH1, PTGS2, REEP5, SMAD4, ZSWIM7

Gene list: Familial adenomatous polyposis
